capivasertib
Homo sapiens, Probes & Drugs

Targets (4):
- ROCK2 (Rho associated coiled-coil containing protein kinase 2): biochemical pActivity 6.95
- AKT3 (AKT serine/threonine kinase 3): biochemical pActivity 7.82
- AKT2 (AKT serine/threonine kinase 2): biochemical pActivity 7.66
- AKT1 (AKT serine/threonine kinase 1): biochemical pActivity 8.38
